# ENTPD6

Organism: Homo sapiens
Source: Harmonizome dataset Pathway Commons Protein-Protein Interactions
Set type: interacting protein
Association: protein-protein associations from low-throughput or high-throughput protein-protein interaction data
Measurement: association by data aggregation

ectonucleoside triphosphate diphosphohydrolase 6 (putative). ENTPD6 is similar to E-type nucleotidases (NTPases). NTPases, such as CD39, mediate catabolism of extracellular nucleotides. ENTPD6 contains 4 apyrase-conserved regions which is characteristic of NTPases. Alternatively spliced transcript variants encoding different isoforms have been found for this gene. [provided by RefSeq, Jul 2008] (NCBI Entrez Gene Database, 955)

Genes (4):
ATXN1, UBC, NRF1, GSK3B

Link: http://www.ncbi.nlm.nih.gov/gene/955
